# developmental and epileptic encephalopathy 37

Organism: Rattus norvegicus
Source: Rat Genome Database disease ontology annotations
Evidence codes: ISO sequence orthology; ISS sequence or structural similarity

A developmental and epileptic encephalopathy characterized by onset of intractable seizures or abnormal movement in the first years of life and developmental delay or regression after seizure onset that has material basis in homozygous or compound heterozygous mutation in the FRRS1L gene (604574) on chromosome 9q31.

Genes annotated directly (1):
- Frrs1l (ferric-chelate reductase 1-like): ISO from OMIM; ISO from ClinVar PMID:16199547; ISS from MouseDO

Identifier: DOID:0080435
Synonyms: DEE37; early infantile epileptic encephalopathy 37; EIEE37
Parent terms: is a early infantile epileptic encephalopathy; is a autosomal recessive disease; is a developmental and epileptic encephalopathy
